Organism: Drosophila melanogaster
Source: Alliance of Genome Resources disease annotations
Evidence codes: IEA electronic annotation

Associated genes (1):
- TrpRS (Tryptophanyl-tRNA synthetase): implicated via orthology, IEA based on WARS1 (Hsa)

Disease: autosomal dominant distal hereditary motor neuronopathy 9
An autosomal domiant distal hereditary motor neuronopathy that is characterized by juvenile onset of slowly progressive distal muscle weakness and atrophy affecting both the lower and upper limbs that has material basis in heterozygous mutation in the WARS gene on 14q32.2.
Identifier: DOID:0111212
Synonyms: DHMN9; distal hereditary motor neuronopathy type 9; distal hereditary motor neuronopathy type IX; distal hereditary motor neuropathy type IX; HMN9; HMND9
Parent terms: is a autosomal dominant distal hereditary motor neuronopathy
